TCF23 (transcription factor 23)
Homo sapiens, ChEA3 tissue library, lymphatic

Content: genes co-expressed with the factor in samples of this tissue

Co-expressed genes (300):
RP11-820K3.3 SLC52A1 OLA1P2 COL28A1 TMEM266 DAND5 RP5-961K14.2 PTGES3L CYP1A2 ZNF99 RP11-390M11.1 BCL2L14 AP4S1 ABHD1 DLEC1 SLC29A4 RP11-266L9.1 SLC36A3 CREG2 AC110926.4 RP11-229P13.2 TVP23A CYP3A43 RILPL1 SEC14L6
C8orf34 ZNF556 ZNF555 AC105339.1 UNGP1 RP11-286N22.8 FBXL18 AC073065.3 PEAK3 OPRD1 NUBPL ZNF570 SLC9A4 CNDP1 ZNF557 AL049794.1 TTYH1 COX18 KBTBD12 ZRANB3 LRRC74B PCDHGB8P LRRC57 GYG2P1 RP11-169L17.3
LIN28A ZNF724 C2orf81 RP11-34P1.1 HERC2P8 CABP4 SAMD5 TERB2 HERC2P5 BCL2L15 PCDHB1 NANOGNB MDS2 TLCD3B FNBP1P1 ACTG1P9 SEC14L4 RP1L1 RP11-331G2.6 AC083899.1 PXMP4 TMEM105 AGBL1 MMACHC UNC5A
CATSPERG AP003068.18 DOC2A HCN1 ODAPH CDC20B MAGEB10 GLIPR1L2 ZNF665 P2RX5-TAX1BP3 IFT81 SYCP3 C12orf43 SYT5 RNFT2 ABCB9 ZBTB8B TPTE2P6 LLPH AC111200.2 DACH2 SLC35E3 HOATZ RP11-111M22.2 SLC24A4
NCMAP NDST4 AC068044.1 PDCD6IPP2 AP006285.1 AP006285.2 ZNF347 PGBD4 AC136289.1 AC009967.3 ZNF791 ZP3 BLOC1S3 TSLIG3C FCAR FRMPD1 TSPAN19 IGHVII-30-43 CFAP74 ZNF169 KLHL33 WDR83 CCDC138 RPL12P11 ANKAR
RP11-775J23.2 FANCD2OS SNX15 RP11-355K23B.1 RP11-153M7.3 RPS4XP13 CHRNB4 LRRFIP1P1 ZNF527 CTD-2207O23.10 ADCY2 CCDC122 FUT1 STRN3 EGLN1P1 ADGRD2 CTD-3035D6.1 COX19 RP11-386M24.4 LRRC2 PCBD2 CHURC1-FNTB ZNF567 RP11-56B16.1 TAS2R13
CASP16P ZNF576 GTF2IRD2 COPS7B CTB-134H23.3 ANKS1B USP12PY NPFFR1 ABHD17AP4 CTD-3148I10.9 RP11-503N18.5 RP11-543P15.1 ATP5MC2P4 ZNF200 AC002985.3 PDE11A SH3GL1P2 BEST1 TADA2A RASL10B RP11-753B7.2 LRAT RP11-566K19.12 TRIM72 HELQ
POM121L8P SAG MTND4P22 RAD51L3-RFFL UBE2V1P2 CFAP97D1 RP11-486O13.3 RP11-356C4.6 KRT18P47 RP13-228J13.8 S100A11P1 CTD-2555K7.3 TSPAN10 ZNF554 BTNL8 PSMD7P1 RP11-628J14.1 ICE2P2 IAH1 KRT18P36 RP11-1134I14.4 RP11-339B9.1 RP11-172F4.2 RP11-446E9.1 ZNF483
PROK1 SWSAP1 RP11-737O24.3 TSLIG1 MAK SLC37A2 HS6ST1P1 MYOZ3 ADGRE3 HNRNPCP3 NPAP1 VENTXP4 RP11-302B13.5 SCN2B IGLC5 BEND3P2 MPLKIP AC006014.7 RP11-673D15.8 GGNBP1 TERF2 AGO3 RP1-13D10.3 HLA-V CMTM5
RP11-460N20.7 DAPK2 TMEM236 RP11-51L5.5 SUCLG2P2 XKR9 ZNF620 ENSAP1 OLIG1 SIRPAP1 PMCHL1 L2HGDH ILDR1 RP1-34L19.1 MTHFD2P1 SLC16A6P1 RP5-979D14.1 AC004980.10 CTC-539A10.7 HNRNPKP4 UBQLN4P1 AC016712.1 RP11-793H13.10 SP3P XXBAC-BCX105G6.12
RPS20P22 NIM1K CATSPER2 SC22CB-1E7.1 AL354828.1 ZNF429 RP11-208P4.1 MGC2752 NDUFAF6 C11orf42 BMS1P9 PADI4 AC115617.2 SLC34A3 RP11-346I3.2 BNIP3P37 RP11-124D2.7 C19orf73 RP4-701O16.5 HAP1 U2AF1L4 MTATP6P14 FAM227B RP11-809N15.3 ENPP7P11
USHBP1 FAM221A TERB1 HMGB1P39 LRTOMT AIRIM RPS6P20 CDKL4 TYRO3 MTND2P12 TTLL11 FBXO48 GFI1B CTD-3006G17.2 RP11-112N19.1 CNNM2 RPL34P3 RP11-350J20.9 CTD-2014B16.2 ZNF583 RP11-542E6.3 FAM131A IHO1 KCNA7 CTC-479C5.12
